microRNA set: ALB
Species: Homo sapiens
Database: miEAA, NPInter mature

microRNAs (240):
hsa-miR-448 hsa-miR-4291 hsa-miR-3128 hsa-miR-100-3p hsa-miR-3189-3p hsa-miR-759 hsa-miR-103a-2-5p hsa-miR-3180-3p hsa-miR-338-3p hsa-miR-541-3p hsa-miR-323b-3p hsa-miR-593-3p hsa-miR-3157-5p hsa-miR-548h-5p hsa-miR-32-3p hsa-miR-1236-3p hsa-miR-454-3p hsa-miR-518c-3p hsa-miR-548c-3p hsa-miR-302a-3p hsa-miR-578 hsa-miR-641 hsa-miR-486-3p hsa-miR-595 hsa-miR-4274
hsa-miR-193b-3p hsa-miR-526b-3p hsa-miR-302c-3p hsa-miR-616-3p hsa-miR-1248 hsa-miR-450b-3p hsa-miR-302b-3p hsa-miR-182-3p hsa-miR-30d-3p hsa-miR-618 hsa-miR-1179 hsa-miR-4305 hsa-miR-513c-5p hsa-miR-644a hsa-miR-148a-3p hsa-miR-617 hsa-miR-1827 hsa-miR-520c-3p hsa-miR-374b-3p hsa-miR-4257 hsa-miR-516b-3p hsa-miR-2052 hsa-miR-513a-3p hsa-miR-1257 hsa-miR-3149
hsa-miR-620 hsa-miR-195-3p hsa-miR-518e-3p hsa-miR-922 hsa-miR-127-3p hsa-miR-590-3p hsa-miR-2117 hsa-miR-518d-3p hsa-miR-19a-3p hsa-miR-656-3p hsa-miR-526a-5p hsa-miR-1323 hsa-miR-1324 hsa-miR-412-3p hsa-miR-646 hsa-miR-214-3p hsa-miR-373-3p hsa-miR-510-5p hsa-miR-410-3p hsa-miR-24-2-5p hsa-miR-320c hsa-miR-19b-1-5p hsa-miR-4307 hsa-miR-3140-3p hsa-miR-3139
hsa-miR-424-3p hsa-miR-27b-3p hsa-miR-3123 hsa-miR-301a-3p hsa-miR-521 hsa-miR-18a-3p hsa-miR-130b-3p hsa-miR-152-3p hsa-miR-1283 hsa-miR-520b-3p hsa-miR-193a-3p hsa-miR-1276 hsa-miR-320b hsa-miR-519b-3p hsa-miR-523-3p hsa-miR-1229-3p hsa-miR-4316 hsa-miR-489-3p hsa-miR-1270 hsa-miR-548d-3p hsa-miR-2053 hsa-miR-3169 hsa-miR-524-3p hsa-miR-628-3p hsa-miR-627-5p
hsa-miR-582-3p hsa-miR-892b hsa-miR-3160-3p hsa-miR-512-3p hsa-miR-498-5p hsa-miR-543 hsa-miR-302d-3p hsa-miR-320a-3p hsa-miR-4320 hsa-miR-518f-3p hsa-miR-27a-3p hsa-miR-744-3p hsa-miR-539-5p hsa-miR-548b-3p hsa-miR-148b-3p hsa-miR-761 hsa-miR-548i hsa-miR-1304-5p hsa-miR-431-3p hsa-miR-650 hsa-miR-567 hsa-miR-544a hsa-miR-557 hsa-miR-7-1-3p hsa-miR-527
hsa-miR-30a-3p hsa-miR-583 hsa-miR-942-5p hsa-miR-34a-3p hsa-miR-221-3p hsa-miR-3182 hsa-miR-149-3p hsa-miR-501-3p hsa-miR-20a-3p hsa-miR-10b-3p hsa-miR-140-3p hsa-miR-1243 hsa-miR-548n hsa-miR-298 hsa-miR-519a-3p hsa-miR-4310 hsa-miR-499a-3p hsa-miR-18b-3p hsa-miR-496 hsa-miR-33a-3p hsa-miR-19b-2-5p hsa-miR-15a-3p hsa-miR-4262 hsa-miR-143-3p hsa-miR-1290
hsa-miR-335-3p hsa-miR-519c-3p hsa-miR-107 hsa-miR-30b-3p hsa-miR-2113 hsa-miR-34c-3p hsa-miR-181c-3p hsa-miR-320d hsa-miR-3119 hsa-miR-1266-5p hsa-miR-141-3p hsa-miR-548a-5p hsa-miR-668-3p hsa-miR-513b-5p hsa-miR-3148 hsa-miR-449c-3p hsa-miR-570-3p hsa-miR-648 hsa-miR-520f-3p hsa-miR-374a-3p hsa-miR-3144-3p hsa-miR-205-3p hsa-miR-181d-5p hsa-miR-520d-3p hsa-miR-3133
hsa-miR-136-3p hsa-miR-517-5p hsa-miR-30e-3p hsa-miR-552-3p hsa-miR-519e-3p hsa-miR-21-3p hsa-miR-1305 hsa-miR-7-2-3p hsa-miR-635 hsa-miR-587 hsa-miR-654-3p hsa-miR-301b-3p hsa-miR-4254 hsa-miR-522-3p hsa-miR-372-3p hsa-miR-548l hsa-miR-4282 hsa-miR-548w hsa-miR-507 hsa-miR-610 hsa-miR-128-3p hsa-miR-532-3p hsa-miR-1184 hsa-miR-525-3p hsa-miR-520a-3p
hsa-miR-609 hsa-miR-607 hsa-miR-520e-3p hsa-miR-2116-3p hsa-miR-15b-3p hsa-miR-3065-3p hsa-miR-1292-5p hsa-miR-186-3p hsa-miR-1299 hsa-miR-16-1-3p hsa-miR-126-3p hsa-miR-548p hsa-miR-581 hsa-miR-376a-5p hsa-miR-548j-5p hsa-miR-216b-5p hsa-miR-181b-5p hsa-miR-9-3p hsa-miR-548x-3p hsa-miR-339-3p hsa-miR-890 hsa-miR-764 hsa-miR-515-3p hsa-miR-664a-3p hsa-miR-559
hsa-miR-940 hsa-miR-3156-5p hsa-miR-194-3p hsa-miR-4311 hsa-miR-129-2-3p hsa-miR-196a-3p hsa-miR-4261 hsa-miR-485-3p hsa-miR-1265 hsa-miR-518a-3p hsa-miR-29b-2-5p hsa-miR-767-3p hsa-miR-497-3p hsa-miR-181a-3p hsa-miR-802
